Organism: Mus musculus (genes given as human orthologs)
Source: Harmonizome dataset MPO Gene-Phenotype Associations
Set type: phenotype
Association: gene-phenotype associations from phenotyping studies of knockout mice
Measurement: association by various assays depending on phenotype

Genes (7):
- BMP5 (bone morphogenetic protein 5)
- MKS1 (MKS transition zone complex subunit 1)
- RET (ret proto-oncogene)
- TCF21 (transcription factor 21)
- FOXC1 (forkhead box C1)
- DLG1 (discs large MAGUK scaffold protein 1)
- GLI3 (GLI family zinc finger 3)

Gene list: ectopic ovary
one or both of the ovaries located outside the normal pathway of descent from the lumbar region to a shallow depression on the lateral wall of the pelvis known as the ovarian fossa; the fossa usually lies beneath the external iliac artery and in front of the ureter and the internal iliac artery; ovarian maldescent may be associated with Mullerian malformations (Mammalian Phenotype Ontology, MP_0011727)
Link: http://www.informatics.jax.org/searches/Phat.cgi?id=MP:0011727
